inositol-1,3,4,5,6-pentakisphosphate 3-phosphatase activity
Gallus gallus, Gene Ontology annotations

Catalysis of the reaction: 1D-myo-inositol 1,3,4,5,6-pentakisphosphate + H2O = 1D-myo-inositol 1,4,5,6-tetrakisphosphate + phosphate.

Identifier: GO:0030351
Parent terms: is a inositol pentakisphosphate phosphatase activity
Aspect: molecular function
Evidence codes: IBA biological aspect of ancestor; IEA electronic annotation; ISS sequence or structural similarity

Genes annotated directly (2):
- MINPP1 (multiple inositol-polyphosphate phosphatase 1): enables, IBA; IEA; ISS
- PTEN (phosphatase and tensin homolog): enables, IEA
